Relations of Saccharomyces cerevisiae ENT2 in curated interaction databases, through Pathway Commons

ENT2 interacts with CCR4 (BioGRID) [PMID 29158339]; CHC1 (BioGRID) [PMID 14704157, 15992543]; NAB2 (IntAct/BioGRID) [PMID 18719252]; SSA1 (IntAct) [PMID 19536198, 23217712]; SSA2 (IntAct) [PMID 16429126].